# AKT INHIBITOR MK2206

Organism: Homo sapiens
Source: DGIdb

Targets (16):
- AKT1 (AKT serine/threonine kinase 1): inhibitor; CancerCommons, ClearityFoundationBiomarkers, ClearityFoundationClinicalTrial, MyCancerGenomeClinicalTrial, TALC
- AKT2 (AKT serine/threonine kinase 2): inhibitor; CGI, ClearityFoundationClinicalTrial, MyCancerGenomeClinicalTrial
- AKT3 (AKT serine/threonine kinase 3): inhibitor; CIViC, ClearityFoundationClinicalTrial, MyCancerGenomeClinicalTrial
- ARID1A (AT-rich interaction domain 1A): JAX-CKB
- BRAF (B-Raf proto-oncogene, serine/threonine kinase): JAX-CKB
- CCNE1 (cyclin E1): CIViC
- ERBB2 (erb-b2 receptor tyrosine kinase 2): CGI
- FGFR2 (fibroblast growth factor receptor 2): JAX-CKB
- FLT3 (fms related receptor tyrosine kinase 3): JAX-CKB
- HRAS (HRas proto-oncogene, GTPase): JAX-CKB
- KIT (KIT proto-oncogene, receptor tyrosine kinase): JAX-CKB
- MAP2K1 (mitogen-activated protein kinase kinase 1): JAX-CKB
- NRAS (NRAS proto-oncogene, GTPase): JAX-CKB
- PIK3CA (phosphatidylinositol-4,5-bisphosphate 3-kinase catalytic subunit alpha): CIViC, JAX-CKB
- PTEN (phosphatase and tensin homolog): CIViC, JAX-CKB
- STK11 (serine/threonine kinase 11): JAX-CKB
